# poly(u) rna binding

Organism: Homo sapiens
Source: Harmonizome dataset GO Molecular Function Annotations 2015
Set type: molecular function

Interacting selectively and non-covalently with a sequence of uracil residues in an RNA molecule. (Gene Ontology, GO_0008266)

Genes (13):
- DIS3L2 (DIS3 like 3'-5' exoribonuclease 2)
- RBM11 (RNA binding motif protein 11)
- KHDRBS2 (KH RNA binding domain containing, signal transduction associated 2)
- ATXN1 (ataxin 1)
- KHDRBS1 (KH RNA binding domain containing, signal transduction associated 1)
- HNRNPC (heterogeneous nuclear ribonucleoprotein C)
- PATL1 (PAT1 homolog 1, processing body mRNA decay factor)
- PABPC4 (poly(A) binding protein cytoplasmic 4)
- PABPC1 (poly(A) binding protein cytoplasmic 1)
- MSI1 (musashi RNA binding protein 1)
- MSI2 (musashi RNA binding protein 2)
- HNRNPH1 (heterogeneous nuclear ribonucleoprotein H1)
- PNPT1 (polyribonucleotide nucleotidyltransferase 1)

Link: http://amigo.geneontology.org/amigo/term/GO:0008266
